microRNA set: SLC7A7
Species: Homo sapiens
Database: miEAA, miRTarBase mature

microRNAs (12):
- hsa-miR-196a-5p
- hsa-miR-4679
- hsa-miR-3689a-5p
- hsa-miR-3065-3p
- hsa-miR-4530
- hsa-miR-338-3p
- hsa-miR-5586-5p
- hsa-miR-3689f
- hsa-miR-3689e
- hsa-miR-6804-3p
- hsa-miR-3689b-5p
- hsa-miR-5701
